# RBM3

Organism: Homo sapiens
Source: miEAA, NPInter mature

microRNAs (121):
- hsa-miR-548g-3p
- hsa-miR-330-3p
- hsa-miR-494-3p
- hsa-miR-563
- hsa-miR-532-3p
- hsa-miR-548u
- hsa-miR-770-5p
- hsa-miR-3155a
- hsa-miR-582-3p
- hsa-miR-323b-3p
- hsa-miR-32-3p
- hsa-miR-16-2-3p
- hsa-miR-1208
- hsa-miR-20a-3p
- hsa-miR-641
- hsa-miR-496
- hsa-miR-18b-5p
- hsa-miR-382-5p
- hsa-miR-19a-3p
- hsa-miR-1301-3p
- hsa-miR-302e
- hsa-miR-370-3p
- hsa-miR-3121-3p
- hsa-miR-4328
- hsa-miR-340-5p
- hsa-miR-4308
- hsa-miR-510-5p
- hsa-miR-30b-3p
- hsa-miR-99a-3p
- hsa-miR-570-3p
- hsa-miR-622
- hsa-miR-219a-1-3p
- hsa-miR-593-3p
- hsa-miR-1236-3p
- hsa-miR-377-3p
- hsa-miR-340-3p
- hsa-miR-4292
- hsa-miR-144-3p
- hsa-miR-326
- hsa-miR-1271-3p
- hsa-miR-96-5p
- hsa-miR-141-3p
- hsa-miR-512-3p
- hsa-miR-548d-3p
- hsa-miR-573
- hsa-miR-380-3p
- hsa-miR-4290
- hsa-miR-670-3p
- hsa-miR-1827
- hsa-miR-30d-3p
- hsa-miR-548c-3p
- hsa-miR-384
- hsa-miR-29b-1-5p
- hsa-miR-137-3p
- hsa-miR-892a
- hsa-miR-1207-3p
- hsa-miR-298
- hsa-miR-2116-3p
- hsa-miR-302b-3p
- hsa-miR-19b-1-5p
- hsa-miR-9-3p
- hsa-miR-449c-3p
- hsa-miR-1283
- hsa-miR-518a-3p
- hsa-miR-4282
- hsa-miR-2115-3p
- hsa-miR-548x-3p
- hsa-miR-3125
- hsa-miR-18b-3p
- hsa-miR-383-5p
- hsa-miR-520b-3p
- hsa-miR-548f-3p
- hsa-miR-99b-3p
- hsa-miR-331-3p
- hsa-miR-657
- hsa-miR-542-3p
- hsa-miR-3157-5p
- hsa-miR-493-5p
- hsa-miR-374a-3p
- hsa-miR-940
- hsa-miR-1250-5p
- hsa-miR-3163
- hsa-miR-4321
- hsa-miR-29b-2-5p
- hsa-miR-625-3p
- hsa-miR-513a-3p
- hsa-miR-373-3p
- hsa-miR-1266-5p
- hsa-miR-548a-3p
- hsa-miR-452-3p
- hsa-miR-5195-3p
- hsa-miR-371a-3p
- hsa-miR-1322
- hsa-miR-3134
- hsa-miR-520c-3p
- hsa-miR-1200
- hsa-miR-579-3p
- hsa-miR-548m
- hsa-miR-1238-3p
- hsa-miR-7-2-3p
- hsa-miR-302d-3p
- hsa-miR-450b-3p
- hsa-miR-34b-3p
- hsa-miR-30e-3p
- hsa-miR-4273
- hsa-miR-511-5p
- hsa-miR-466
- hsa-miR-145-3p
- hsa-miR-22-3p
- hsa-miR-299-3p
- hsa-miR-548e-3p
- hsa-miR-18a-3p
- hsa-miR-30a-3p
- hsa-miR-212-5p
- hsa-miR-3180-3p
- hsa-miR-374b-3p
- hsa-miR-16-1-3p
- hsa-miR-30c-1-3p
- hsa-miR-1206
- hsa-miR-182-3p
- hsa-miR-527
